Organism: Mus musculus
Source: miEAA, miRBase Seed family mature

microRNAs (4):
- mmu-miR-8113
- mmu-miR-7012-5p
- mmu-miR-8119
- mmu-miR-7057-5p

microRNA set: AGGAGAG
